Relations of Homo sapiens TAS2R9 in curated interaction databases, through Pathway Commons

TAS2R9 interacts with TRIM25 (BioGRID) [PMID 29117863].